# PMC3853418-1756-8935-6-34-S3.pdf-14-DMRTA2 DMRTA2

Organism: Homo sapiens
Source: Enrichr library Rummagene transcription factors
Set type: gene sets mined from supplementary tables of open-access papers
Resource: https://rummagene.com/

Genes (49):
CD109, PIGW, CROT, UGT2B15, NIPSNAP3B, MINDY1, LRP8, IQCK, UGGT2, NDUFAF7, TUBB3, CYTH1, ACAT2, PPIP5K1, KLHL21, UGT2B4, TCF25, UGT2B10, PHTF1, HNRNPH2, GBP2, AK2, PPL, H1-10, UGT2B11,
GBP1, XAF1, GSTO2, CD68, KATNIP, ERCC1, RIOK2, UGT2B17, PWWP3B, CLMP, RPS23, RBM3, EHHADH, NOL6, HAS3, TBC1D10A, UGT2B7, TP53INP1, GBP3, MXD4, RASEF, NIPSNAP3A, GSN, UGT2B28

Study: PMC3853418
